Organism: Drosophila melanogaster
Source: Alliance of Genome Resources curated wild-type expression

Genes expressed here (3):
- Doc1 (Dorsocross1): (embryonic stage 16, immunohistochemistry) PMID:12783790; (embryonic stage 15, immunohistochemistry) PMID:12783790
- Doc2 (Dorsocross2): (embryonic stage 16, immunohistochemistry) PMID:12783790; (embryonic stage 15, immunohistochemistry) PMID:12783790
- Doc3 (Dorsocross3): (embryonic stage 15, immunohistochemistry) PMID:12783790; (embryonic stage 16, immunohistochemistry) PMID:12783790; 1 more

Structure: embryonic anterior Malpighian tubule
Anterior Malpighian tubule of the embryo.
Identifier: FBbt:00005636
Parent terms: is a embryonic Malpighian tubule; is a anterior Malpighian tubule; is a posterior ectoderm derivative
